Gene list: PMC3127250__F1
Species: Homo sapiens
Database: Harmonizome dataset PFOCR Pathway Figure Associations 2023
Description: Autophagy and the integrated stress response (Pathway Figure Optical Character Recognition, )
Study: PMC3127250
Link: https://pfocr.wikipathways.org/figures/PMC3127250__F1.html
Set type: pathway

Genes (11):
AMBRA1, ATG10, ATG12, ATG13, ATG3, ATG7, MTOR, ULK1, ULK2, UVRAG, VMP1
